iodide transmembrane transporter activity
Mus musculus, Gene Ontology annotations

Enables the transfer of iodide ions from one side of a membrane to the other.

Identifier: GO:0015111
Parent terms: is a monoatomic anion transmembrane transporter activity
Child terms with annotated genes: sodium:iodide symporter activity (1)
Aspect: molecular function
Evidence codes: IBA biological aspect of ancestor; IEA electronic annotation; ISO sequence orthology; ISS sequence or structural similarity

Genes annotated directly (5):
- Slc5a6 (solute carrier family 5 (sodium-dependent vitamin transporter), member 6): enables, ISS; IEA; ISO
- Slc26a4 (solute carrier family 26, member 4): enables, ISO
- Slc5a5 (solute carrier family 5 (sodium iodide symporter), member 5): enables, ISO
- Ano1 (anoctamin 1, calcium activated chloride channel): enables, ISO; IEA
- Mfsd8 (major facilitator superfamily domain containing 8): enables, IBA; IEA; ISO
